DPF2
Homo sapiens, Harmonizome dataset MSigDB Cancer Gene Co-expression Modules

D4, zinc and double PHD fingers family 2. The protein encoded by this gene is a member of the d4 domain family, characterized by a zinc finger-like structural motif. This protein functions as a transcription factor which is necessary for the apoptotic response following deprivation of survival factors. It likely serves a regulatory role in rapid hematopoietic cell growth and turnover. This gene is considered a candidate gene for multiple endocrine neoplasia type I, an inherited cancer syndrome involving multiple parathyroid, enteropancreatic, and pituitary tumors. [provided by RefSeq, Jul 2008] (NCBI Entrez Gene Database, 5977)

Link: http://www.broadinstitute.org/gsea/msigdb/cards/GCM_DPF2
Set type: co-expressed gene
Association: gene-gene associations by co-expression of genes across collections of microarray samples
Measurement: gene expression by microarray or RNA-seq

Genes (32):
- AAMP (angio associated migratory cell protein)
- ADCYAP1 (adenylate cyclase activating polypeptide 1)
- APOC3 (apolipoprotein C3)
- ASMT (acetylserotonin O-methyltransferase)
- BCAT2 (branched chain amino acid transaminase 2)
- BNIP1 (BCL2 interacting protein 1)
- COX10 (cytochrome c oxidase assembly factor heme A:farnesyltransferase COX10)
- CSTF3 (cleavage stimulation factor subunit 3)
- DGCR6 (DiGeorge syndrome critical region gene 6)
- DPF2 (double PHD fingers 2)
- DRG2 (developmentally regulated GTP binding protein 2)
- DTX2P1-UPK3BP1-PMS2P11 (DTX2P1-UPK3BP1-PMS2P11 readthrough, transcribed pseudogene)
- FANCC (FA complementation group C)
- FUT2 (fucosyltransferase 2 (H blood group))
- GRM4 (glutamate metabotropic receptor 4)
- HMGA2 (high mobility group AT-hook 2)
- MPP2 (MAGUK p55 scaffold protein 2)
- ODF1 (outer dense fiber of sperm tails 1)
- POLR1HASP (POLR1H antisense, pseudogene)
- PRKAG1 (protein kinase AMP-activated non-catalytic subunit gamma 1)
- RFX5 (regulatory factor X5)
- RING1 (ring finger protein 1)
- SDHC (succinate dehydrogenase complex subunit C)
- SMARCD1 (SWI/SNF related BAF chromatin remodeling complex subunit D1)
- SUPT4H1 (SPT4 homolog, DSIF elongation factor subunit)
- TAF1 (TATA-box binding protein associated factor 1)
- TIMM17A (translocase of inner mitochondrial membrane 17A)
- TMEM106A (transmembrane protein 106A)
- TP53BP1 (tumor protein p53 binding protein 1)
- TTC1 (tetratricopeptide repeat domain 1)
- VPS72 (vacuolar protein sorting 72 homolog)
- ZNF8 (zinc finger protein 8)
